# ventricular cardiac muscle cell development

Organism: Sus scrofa
Source: Gene Ontology annotations
Aspect: biological process
Evidence codes: IEA electronic annotation

The process whose specific outcome is the progression of a ventricular cardiac muscle cell over time, from its formation to the mature state. Cardiac muscle cells are striated muscle cells that are responsible for heart contraction. The ventricle is the part of the heart that pumps blood out of the organ.

Genes annotated directly (3):
- BMP10 (bone morphogenetic protein 10): involved in, IEA
- HEY2 (hes related family bHLH transcription factor with YRPW motif 2): involved in, IEA
- NKX2-6 (NK2 homeobox 6): involved in, IEA

Further genes annotated to more specific terms (1):
PROX1

Identifier: GO:0055015
Synonyms: ventricular cardiomyocyte development; ventricular heart muscle cell development
Parent terms: is a cardiac muscle cell development; part of ventricular cardiac muscle cell differentiation
Child terms with annotated genes: ventricular cardiac myofibril assembly (1)
